Organism: Homo sapiens
Source: GeneSigDB
Tissue: Head and Neck Cancer
Study organism: Human
Platform: affy_U133Plus2
Source paper: PMID 17510386, Table41

Genes (40):
BUB1B, CCNA1, CCNB1, CCND1, CCNE2, CDC7, CDK1, CDK2, CDKN2A, CDKN2C, CENPF, CHEK1, CUL9, E2F2, E2F3, E2F7, EREG, GADD45G, GAS1, HAUS1, KIF2C, KLK10, KNTC1, MCM10, MCM2,
MCM3, MCM6, MCM8, MIR106B, NCAPG, NCAPG2, ORC1, ORC3, PCNA, SESN3, SMC2, SMC4, SYCP2, TFDP1, TP53

Signature: HeadandNeck_Pyeon07_42genes
Table 4. Cell cycle genes up- or down-regulated in HPV+ cancers versus HPV- cancers *In order as shown in Fig. 3A.
